# Microglial Cell Spinal Cord Mouse

Organism: Mus musculus
Source: Enrichr library CellMarker 2024
Set type: marker genes of a cell type
Resource: http://bio-bigdata.hrbmu.edu.cn/CellMarker/

Genes (9):
- Hexb (hexosaminidase B)
- Cx3cr1 (C-X3-C motif chemokine receptor 1)
- C1qa (complement component 1, q subcomponent, alpha polypeptide)
- C1qc (complement component 1, q subcomponent, C chain)
- Ctss (cathepsin S)
- Tmem119 (transmembrane protein 119)
- Cst3 (cystatin C)
- Aif1 (allograft inflammatory factor 1)
- Apoe (apolipoprotein E)
